griseofulvin
Homo sapiens, DSigDB

Evidence: approved drug, PubChem bioassay activity

Targets (14):
- AR (androgen receptor): Potency 6.9167 uM; Potency 7.6942 uM; Ratio Potency (uM) 8.70756 uM; Ratio Potency (uM) 9.14458 uM
- ATAD5 (ATPase family AAA domain containing 5): ATAD5 Potency (uM) 16.7855 uM; ATAD5 Potency (uM) 31.8365 uM; ATAD5 Potency (uM) 38.9584 uM
- CYP19A1 (cytochrome P450 family 19 subfamily A member 1)
- CYP3A4 (cytochrome P450 family 3 subfamily A member 4): Potency 15.8489 uM
- ESR1 (estrogen receptor 1): Potency 5.4471 uM; Potency 6.9167 uM; Ratio Potency (uM) 8.01052 uM; Ratio Potency (uM) 8.70756 uM
- ITGA4 (integrin subunit alpha 4)
- NAE1 (NEDD8 activating enzyme E1 subunit 1)
- NR1H4 (nuclear receptor subfamily 1 group H member 4)
- PPARD (peroxisome proliferator activated receptor delta)
- PPARG (peroxisome proliferator activated receptor gamma): Potency 19.4938 uM; Ratio Potency (uM) 41.6387 uM; Potency 48.5471 uM
- TDP1 (tyrosyl-DNA phosphodiesterase 1): Potency 16.7889 uM
- TP53 (tumor protein p53): Ratio Potency (uM) 29.0024 uM; Potency 43.2771 uM; Potency 48.1136 uM; Ratio Potency (uM) 50.4574 uM
- UBE2M (ubiquitin conjugating enzyme E2 M)
- VDR (vitamin D receptor)
